ID signaling
Homo sapiens, Harmonizome dataset WikiPathways Pathways 2024

Link: https://www.wikipathways.org/pathways/WP53.html
Set type: pathway
Association: protein-pathway associations from curated pathways
Measurement: association by literature curation

Genes (16):
RBL1, PAX2, MYOD1, PAX8, RB1, ID1, ELK4, SREBF1, RBL2, CCNE1, ID3, ELK1, ELK3, ID2, CDK2, PAX5
